Organism: Xenopus tropicalis
Source: Gene Ontology annotations
Aspect: molecular function
Further genes annotated only to more specific terms: 309
Evidence codes: IBA biological aspect of ancestor; IEA electronic annotation

Genes annotated directly: enables, IEA (7):
clcf1, sst, LOC100486511, btc, ereg, egfl6, nrg3

Genes annotated directly: enables, IBA (12):
gas6 grem1 igfbpl1 kazald1 LOC116408210 nbl1 nectin2 tafa1 tafa2 tafa3 tafa4 tafa5

GO term: receptor ligand activity
The activity of a gene product that interacts with a receptor to effect a change in the activity of the receptor. Ligands may be produced by the same cell that expresses the receptor. Ligands may also be expressed at the plasma membrane of an adjacent cell (e.g. Notch ligands) or be secreted and diffuse extracellularly from their point of origin to the receiving cell (e.g. interleukins).
Identifier: GO:0048018
Synonyms: signaling receptor ligand activity
Parent terms: is a signaling receptor activator activity
Child terms with annotated genes: opioid peptide activity (3); cytokine activity (142); hormone activity (90); growth factor activity (107); morphogen activity (3); chemoattractant activity (5); chemorepellent activity (19); neuropeptide activity (23)
